Organism: Homo sapiens
Source: Gene Ontology annotations
Aspect: biological process
Evidence codes: IDA direct assay; IMP mutant phenotype

Genes annotated directly (3):
- AR (androgen receptor): involved in, IDA PMID:21310825
- NOX1 (NADPH oxidase 1): involved in, IMP PMID:18023288
- TGFB2 (transforming growth factor beta 2): acts upstream of, IDA PMID:17960115

GO term: positive regulation of integrin biosynthetic process
Any process that activates or increases the frequency, rate or extent of the chemical reactions and pathways resulting in the formation of integrins.
Identifier: GO:0045726
Synonyms: positive regulation of integrin anabolism; positive regulation of integrin biosynthesis; positive regulation of integrin formation; positive regulation of integrin synthesis; up regulation of integrin biosynthetic process; up-regulation of integrin biosynthetic process
Parent terms: is a positive regulation of macromolecule biosynthetic process; is a regulation of integrin biosynthetic process; is a positive regulation of cellular component organization
Regulates: positively regulates integrin biosynthetic process
